# DNA synthesis involved in UV-damage excision repair

Organism: Rattus norvegicus
Source: Gene Ontology annotations
Aspect: biological process
Evidence codes: IBA biological aspect of ancestor; ISO sequence orthology; ISS sequence or structural similarity

Any DNA synthesis that is involved in UV-damage excision repair.

Genes annotated directly (2):
- Pold3 (DNA polymerase delta 3, accessory subunit): involved in, IBA
- Trex1 (three prime repair exonuclease 1): acts upstream of or within, ISO

Shown not to apply (1):
- Pola1 (DNA polymerase alpha 1, catalytic subunit): involved in, ISS; ISO

Identifier: GO:1904161
Synonyms: DNA synthesis involved in UV-damaged DNA endonuclease-dependent excision repair; DNA synthesis involved in UVDE-dependent excision repair; DNA synthesis involved in UVER
Parent terms: is a DNA synthesis involved in DNA repair; part of UV-damage excision repair
